# actin filament-based process

Organism: Canis lupus familiaris
Source: Gene Ontology annotations
Aspect: biological process
Further genes annotated only to more specific terms: 443
Evidence codes: IEA electronic annotation

Any cellular process that depends upon or alters the actin cytoskeleton, that part of the cytoskeleton comprising actin filaments and their associated proteins.

Genes annotated directly: involved in, IEA (4):
PARVA, PARVB, MYH14, MYH9

Identifier: GO:0030029
Parent terms: is a cellular process
Child terms with annotated genes: actin cytoskeleton organization (415); actin filament-based movement (46); actin filament severing (19)
